Gene set: metal ion homeostasis (GO:0055065)
Species: Danio rerio
Database: FishEnrichr library GO Biological Process 2018
Set type: genes annotated to a Gene Ontology biological process

Genes (30):
- calca (calcitonin related polypeptide alpha)
- casr (calcium sensing receptor)
- cnnm2a (cyclin and CBS domain divalent metal cation transport mediator 2a)
- cnnm2b (cyclin and CBS domain divalent metal cation transport mediator 2b)
- fgf23 (fibroblast growth factor 23)
- fhl1b (four and a half LIM domains 1b)
- gcm2 (GCM transcription factor 2)
- letm1 (leucine zipper and EF-hand containing transmembrane protein 1)
- letm2 (leucine zipper and EF-hand containing transmembrane protein 2)
- letmd1 (LETM1 domain containing 1)
- nherf1a (NHERF family PDZ scaffold protein 1a)
- nr3c1 (nuclear receptor subfamily 3, group C, member 1 (glucocorticoid receptor))
- pth1a (parathyroid hormone 1a)
- si:cabz01090193
- si:cabz01102082
- slc12a1 (solute carrier family 12 member 1)
- slc12a10
- slc12a2 (solute carrier family 12 member 2)
- slc12a3 (solute carrier family 12 member 3)
- slc12a4 (solute carrier family 12 member 4)
- slc12a5b (solute carrier family 12 member 5b)
- slc12a7a (solute carrier family 12 member 7a)
- slc12a7b (solute carrier family 12 member 7b)
- slc12a8 (solute carrier family 12 member 8)
- slc12a9 (solute carrier family 12 member 9)
- tfap2b (transcription factor AP-2 beta)
- trpm7 (transient receptor potential cation channel, subfamily M, member 7)
- trpv6 (transient receptor potential cation channel, subfamily V, member 6)
- vdra (vitamin D receptor a)
- zgc:153039 (zgc:153039)
